GOCC_PHOTORECEPTOR_OUTER_SEGMENT_MEMBRANE
Mus musculus, MSigDB 2026.2.Mm, GO cellular component

photoreceptor outer segment membrane

Exact source: GO:0042622

Members (21):
- Ank3 (ankyrin 3, epithelial)
- Cdhr1 (cadherin-related family member 1)
- Cnga1 (cyclic nucleotide gated channel alpha 1)
- Cngb1 (cyclic nucleotide gated channel beta 1)
- Gnat2 (G protein subunit alpha transducin 2)
- Gnb1 (guanine nucleotide binding protein (G protein), beta 1)
- Gnb3 (guanine nucleotide binding protein (G protein), beta 3)
- Gngt2 (guanine nucleotide binding protein (G protein), gamma transducing activity polypeptide 2)
- Guca1a (guanylate cyclase activator 1a (retina))
- Gucy2e (guanylate cyclase 2e)
- Gucy2f (guanylate cyclase 2f)
- Pde6a (phosphodiesterase 6A, cGMP-specific, rod, alpha)
- Pde6b (phosphodiesterase 6B, cGMP, rod receptor, beta polypeptide)
- Pde6g (phosphodiesterase 6G, cGMP-specific, rod, gamma)
- Pde6h (phosphodiesterase 6H, cGMP-specific, cone, gamma)
- Phlpp2 (PH domain and leucine rich repeat protein phosphatase 2)
- Prcd (photoreceptor disc component)
- Prom1 (prominin 1)
- Prph (peripherin)
- Rho (rhodopsin)
- Rom1 (rod outer segment membrane protein 1)
